Organism: Homo sapiens
Source: Enrichr library lncHUB lncRNA Co-Expression
Set type: genes whose expression correlates most with the named gene across public RNA-seq samples
Resource: https://amp.pharm.mssm.edu/lnchub/

Genes (100):
- KCNRG (potassium channel regulator)
- ANKRD36B (ankyrin repeat domain 36B)
- NEBL (nebulette)
- RGPD5 (RANBP2 like and GRIP domain containing 5)
- ZBTB37 (zinc finger and BTB domain containing 37)
- TAS2R46 (taste 2 receptor member 46)
- CDR1 (cerebellar degeneration related 1)
- SPDYE2 (speedy/RINGO cell cycle regulator family member E2)
- ZNF717 (zinc finger protein 717)
- SLC60A2 (solute carrier family 60 member 2)
- OCLM
- PBOV1 (prostate and breast cancer overexpressed 1)
- BAZ2B (bromodomain adjacent to zinc finger domain 2B)
- GDAP2 (ganglioside induced differentiation associated protein 2)
- TYW5 (tRNA-yW synthesizing protein 5)
- POU5F2 (POU domain class 5, transcription factor 2)
- DGKH (diacylglycerol kinase eta)
- SPDYE5 (speedy/RINGO cell cycle regulator family member E5)
- PRSS48 (serine protease 48)
- ZNF782 (zinc finger protein 782)
- SPDYE1 (speedy/RINGO cell cycle regulator family member E1)
- TAS2R30 (taste 2 receptor member 30)
- NOTCH2NLA (notch 2 N-terminal like A)
- TAS2R19 (taste 2 receptor member 19)
- GPR52 (G protein-coupled receptor 52)
- ZNF407 (zinc finger protein 407)
- ANKRD36 (ankyrin repeat domain 36)
- TAS2R31 (taste 2 receptor member 31)
- GPR18 (G protein-coupled receptor 18)
- TNRC6B (trinucleotide repeat containing adaptor 6B)
- ZBTB20 (zinc finger and BTB domain containing 20)
- AGO3 (argonaute RISC catalytic component 3)
- BIRC6 (baculoviral IAP repeat containing 6)
- LDHAL6B (lactate dehydrogenase A like 6B)
- TAS2R4 (taste 2 receptor member 4)
- ZNF587B (zinc finger protein 587B)
- VMP1 (vacuole membrane protein 1)
- ZNF81 (zinc finger protein 81)
- ETDC (embryonic testis differentiation homolog C)
- TAS2R50 (taste 2 receptor member 50)
- GPR21 (G protein-coupled receptor 21)
- SHPRH (SNF2 histone linker PHD RING helicase)
- ZNF460 (zinc finger protein 460)
- RGPD6 (RANBP2 like and GRIP domain containing 6)
- GCNT7 (glucosaminyl (N-acetyl) transferase family member 7)
- SMG1 (SMG1 nonsense mediated mRNA decay associated PI3K related kinase)
- MAK (male germ cell associated kinase)
- DIP2C-AS1 (DIP2C antisense RNA 1)
- TAS2R3 (taste 2 receptor member 3)
- ANKAR (ankyrin and armadillo repeat containing)
- GPR82 (G protein-coupled receptor 82)
- NF1 (neurofibromin 1)
- C11orf65 (chromosome 11 open reading frame 65)
- INO80D (INO80 complex subunit D)
- ADAM20 (ADAM metallopeptidase domain 20)
- ELK4 (ETS transcription factor ELK4)
- VPS13B (vacuolar protein sorting 13 homolog B)
- OR1L4 (olfactory receptor family 1 subfamily L member 4)
- SLC9C1 (solute carrier family 9 member C1)
- ATXN1 (ataxin 1)
- SPDYE16 (speedy/RINGO cell cycle regulator family member E16)
- MAP3K2 (mitogen-activated protein kinase kinase kinase 2)
- KMT2C (lysine methyltransferase 2C)
- PLEKHA3 (pleckstrin homology domain containing A3)
- ZNF91 (zinc finger protein 91)
- GJA9 (gap junction protein alpha 9)
- SPATA31G1 (SPATA31 subfamily G member 1)
- RGPD8 (RANBP2 like and GRIP domain containing 8)
- DSPP (dentin sialophosphoprotein)
- PHC3 (polyhomeotic homolog 3)
- ZNF124 (zinc finger protein 124)
- NFAT5 (nuclear factor of activated T cells 5)
- ANKRD36C (ankyrin repeat domain 36C)
- UBN2 (ubinuclein 2)
- HAPSTR1 (HUWE1 associated protein modifying stress responses)
- SPDYE2B (speedy/RINGO cell cycle regulator family member E2B)
- USP45 (ubiquitin specific peptidase 45)
- ANKRD61 (ankyrin repeat domain 61)
- BRWD1 (bromodomain and WD repeat domain containing 1)
- SPIN2A (spindlin family member 2A)
- TAS2R39 (taste 2 receptor member 39)
- ASH1L (ASH1 like histone lysine methyltransferase)
- LCOR (ligand dependent nuclear receptor corepressor)
- BLTP1 (bridge-like lipid transfer protein family member 1)
- RC3H1 (ring finger and CCCH-type domains 1)
- TAS2R13 (taste 2 receptor member 13)
- ZBED6 (zinc finger BED-type containing 6)
- MBD5 (methyl-CpG binding domain protein 5)
- USF3 (upstream transcription factor family member 3)
- OR1L6 (olfactory receptor family 1 subfamily L member 6)
- ZNF518A (zinc finger protein 518A)
- WDR74 (WD repeat domain 74)
- CCDC7 (coiled-coil domain containing 7)
- OR13H1 (olfactory receptor family 13 subfamily H member 1)
- ALMS1 (ALMS1 centrosome and basal body associated protein)
- N4BP2L2 (NEDD4 binding protein 2 like 2)
- ATAD2B (ATPase family AAA domain containing 2B)
- MYSM1 (Myb like, SWIRM and MPN domains 1)
- ZNF852 (zinc finger protein 852)
- FSIP2 (fibrous sheath interacting protein 2)

Set: LARGE-AS1
